# Limb-girdle muscular dystrophy type 2A

Organism: Homo sapiens
Source: Enrichr library DisGeNET
Set type: genes associated with a disease
Resource: https://www.disgenet.org

Genes (14):
ANO5, BRAF, CAPN3, CAPN5, COG3, DNAH8, DNM2, DYSF, EIF3K, FRZB, PLEC, POMT1, SGCD, TTN
